ACTA2-AS1 (Homo sapiens): relations recorded in curated interaction databases

ACTA2-AS1 interacts with CDKN1A (BioGRID) [PMID 33751805].